Organism: Homo sapiens
Source: KEA3, PhosphoNetworks.rawKSI library
Content: substrates found on protein microarrays (PhosphoNetworks)

Substrates (31):
BOLA1 CENPA CNOT10 CSRP3 EIF2AK2 EXOSC7 FGR GPBP1L1 L3MBTL3 LIG1 MDM2 MTA1 MYRF NDUFB4 NEUROD1 OLIG3 OTUD7B PFKM PPP1R13L PRKACA RBM17 SNRPC SOX10 TBC1D10B TOX
TSC22D3 UBE2L3 VAMP4 WDR45B ZCCHC8 ZYX

Kinase: GRK3 (G protein-coupled receptor kinase 3)
